# BMX human kinase ARCHS4 coexpression

Organism: Homo sapiens
Source: Enrichr library ARCHS4 Kinases Coexp
Set type: genes whose expression correlates most with the named gene across public RNA-seq samples
Resource: http://amp.pharm.mssm.edu/archs4

Genes (299):
EVI2B, ARHGEF15, PALMD, IL33R, ADAM15, TIE1, SNRK, SIGLEC5, DOCK4, SLC25A43, SNAP23, CLDN5, ITGA5, ARHGAP24, HYAL2, LTBP2, CPPED1, NTN4, PXN, PECAM1, SDCBP, HSPA12B, LIMS4, PKIG, CARD8,
PADI4, S1PR1, ATP1B1P1, CD46, EFEMP1, IFITM2, C19orf38, MAT2A, CDH5, IL17RA, LAMA4, ACSL1, RALA, CRIM1, TXNDC5, CALCRL, MCTP1, FRAT2, TM6SF1, TNFRSF10B, IL33, MTCO1P28, LDLRAD2, EXOC6, C1QTNF5,
RASSF2, ISY1-RAB43, EPHB4, IL1R2, ESM1, TFPI, S100A9, FLI1, CHST15, TLR6, ACVRL1, FCGR1BP, ADGRE3, RAI14, RBL1, TNFRSF10C, TMEM154, VEPH1, FGD5, AKAP12, FLOT2, ARAP3, VASP, ABTB1, HHIP,
BCL6, DYSF, MFNG, BCL6B, KCTD12, MGAM, SRPX, EDN1, TLR8, SLFN11, RGS3, MYCT1, NCF2, TINAGL1, NFAM1, FOXC2, GLT1D1, NADK, SERPINE1, ADGRG3, DIPK2B, PALM2AKAP2, PGLYRP1, MNDA, HCG27,
ZNF438, IQGAP1, LILRA6, PROCR, TGFBR2, MSRB1, SOX7, LIMK2, CLEC4D, FFAR2, MAPK14, TEK, CLEC4E, FAM43A, ESAM, TLR4, CASP4, DENND3, AQP9, SEC14L1, TMEM255B, GNG11, ENG, AC018755.18, TNFSF18,
TET2, RASSF3, NHSL2, GIMAP8, STC1, SCARF1, TREM1, XPO6, NCF1B, KANK3, HECW2, CAVIN1, RALGAPA2, RP11-322E11.6, RASGRP4, ELK3, CSF2RB, ARHGEF28, SRPX2, DOCK6, WASHC4, PDGFB, FAM157A, ENPP4, PLXND1,
MMRN2, CD59, MEGF9, PYGL, GASK1B, MCEMP1, CCN2, NCF1, HK3, MYO1F, BST1, FKBP1A, CNTNAP3P2, S100A8, P2RY13, CTD-2372A4.1, CEACAM4, EGFL7, S100A12, FPR1, VWFP1, IL18R1, MSN, NOS3, CXCR1,
ADSS2, GCA, JAML, CD9, ST6GALNAC3, TACC1, CR1, PVR, RALB, ADCY4, SWAP70, GNAI2, ADGRL4, VSIR, CD93, ACKR1, HTR1B, FZD4, FNDC3B, ZNF782, APAF1, INSYN2B, RHOJ, LILRB3, RASIP1,
ABL2, PEAR1, PLXNA2, FCGR3B, PLBD1, LAMB1, CDYL2, THBS1, MMP25, ARHGAP29, ANKRD1, MYH9, LRP10, APLN, AFAP1L1, MXD1, ADGRG6, SOX18, CNTNAP3B, PLSCR4, EMCN, ALOX5, ZDHHC18, OR52K3P, FPR2,
VWF, FLT4, SIRPB2, VNN2, BACE2, STEAP1B, GIMAP4, ANGPT2, AADACP1, HSPG2, DNAJB4, RELL1, CAV1, WWTR1, NAMPT, EHD4, PPM1F, PGF, RNF144B, ICAM2, SHE, SELE, GIMAP6, AC112198.1, SASH1,
GNG12, COL8A1, PIR, CXCR2, TLR1, RNF149, ECSCR, SIRPB1, RP11-206L10.2, CLEC14A, SSH2, TGM2, MCAM, DOCK9, SNTB2, NLRC4, ERG, NCF1C, NBEAL2, PTPRB, CEACAM3, FBLIM1, MAP3K3, PRCP, MTUS1,
CDK17, LOC440461, LRRK2, LYVE1, ROBO4, MGARP, SH2B3, ARRB2, IL6ST, NMI, AC093850.1, GLCE, SLFN12, HHEX, FLNB, NCF4, PROK2, ECE1, TM4SF18, CARD6, CYP4F3, LPCAT2, GALNT1, BMP6
